Malassezia restricta: curated Gene Ontology annotations
Source: UniProt-GOA
Evidence codes: EXP inferred from experiment; ISS sequence or structural similarity

diacylglycerol lipase activity (molecular function, GO:0120516)
- LIP2 (Secreted mono- and diacylglycerol lipase LIP2): enables, EXP PMID:26298017
- LIP3 (Secreted triacylglycerol lipase LIP3): enables, EXP PMID:26298017
- LIP1 (Secreted mono- and diacylglycerol lipase LIP1): enables, EXP PMID:26298017
- LIP5 (Secreted triacylglycerol lipase LIP5): enables, ISS

monoacylglycerol lipase activity (molecular function, GO:0047372)
- LIP2: enables, EXP PMID:26298017
- LIP3: enables, EXP PMID:26298017
- LIP1: enables, EXP PMID:26298017
- LIP5: enables, ISS

triacylglycerol lipase activity (molecular function, GO:0004806)
- LIP3: enables, EXP PMID:26298017
- LIP5: enables, ISS
